Organism: Homo sapiens
Source: ChEA3 tissue library, pancreas
Content: genes co-expressed with the factor in samples of this tissue

Co-expressed genes (300):
RP11-331F4.4 REG1CP AQP12A OR6M2P AC068042.1 AQP12B MATN4 RADIL TRBV8-1 CYP21A1P TRBV5-7 TRBV6-9 MYH7 TRBV12-1 MYLK2 TRBV10-1 RP11-326L17.1 TRBV17 TRBV12-2 ANKRD62 TRBV6-7 AC139712.2 TMEM225 TRBV5-8 HSD3BP3
PDIA2 TRIM50 TNXA TRBV6-8 DDI1 PLIN5 C4B CASP9 RP11-692C24.3 OR8D4 IGFN1 ANKRD20A7P CYP21A2 OR10D4P FTH1P6 LRRC75B CR848007.2 NPHS1 LDHAL6EP TRBV5-2 SNX18P14 MST1L KSR1 GOLGA8B TRPV6
TRAJ19 CH17-212P11.6 RP5-966M1.6 SLC17A4 MKNK1 CLCNKA CTC-369M3.1 HSD3BP2 CTD-2356P16.6 CHRD ZNF18 KIF12 PNPLA7 CYP4F32P PNLIPRP1 RP11-810K23.7 RPL7P28 UPF3AP2 KIFC3 SCTR RP11-654C22.1 OR6M3P GDPD5 MST1P2 TLE2
PRSS50 RASA4B RBMY2YP TRBV5-5 AC073464.11 YES1P1 TPRN ACSM1 RP11-514P8.6 RP11-586K12.13 TRAJ18 FGFR3 CELP KCNQ4 P2RX1 BRSK2 ONECUT1 MTCYBP18 ADAMTS10 SLC38A3 RPS20P22 HIP1R CDH23 SYCN CTRB1
CEL RAP1GAP AC004381.8 RPL7L1P12 BICDL2 TUBGCP6 GAPDHP32 AQP8 AC004066.2 ACSS1 SAP25 RP11-1315F8.2 ANKRD20A2P RP11-310H4.6 RP11-1J11.1 UNC5CL FP325331.1 WDR91 PLCH2 SHC2 RGL3 CTD-2206N4.5 BTBD7P2 PLEKHH3 MNX1
STPG3 OBSL1 PNLIPRP2 ANKRD20A8P RP11-155N3.4 RP11-1058G23.1 GGT6 MST1 IL22RA1 CTRB2 CTRL VN1R68P MADCAM1 TSPOAP1 NFIC RP11-47A17.2 ECHDC2 CXXC1 PKHD1 AKAP8L TRBV5-3 AC255361.1 RAB17 LMTK1 RP11-428I12.1
C6 F2RL3 RP11-287J9.1 RAB11FIP3 ARHGDIG CDK9 GGT1 ARHGEF10L NPIPB15 EPOR ACAP3 RNPC3 CIAPIN1P ADORA1 SPECC1L-ADORA2A RP11-466P24.5 CEP164 CLUHP3 TBC1D3E AGER MYLKP1 RAMP3 RP11-106M3.2 KATNBL1P1 ACADL
WNK2 ZBTB16 RP11-146D12.6 RP11-327I22.3 SLC49A3 DTX1 CRACR2B AGAP10P AKAP17A ARHGEF40 RP3-431P23.2 ANKRD20A9P ATP8A2P1 CCDC198 EXOC3L2 ANXA9 FAAH KIRREL2 GP2 CELA3A SORBS2 OXER1 TSHZ2 HOGA1 FES
CTB-50L17.14 CTD-2324A24.2 RPS12P26 RP11-68I18.2 IL17RC C4A MFAP1P1 CTC-360J11.7 ACACB RP4-809F18.1 SELENOO GOLGA8A KLK14 TBC1D3D TRBVA ADAT3 SCARF1 CH17-39B16.2 LMF2 CFAP221 MTND4P24 CROCC CYS1 WDR13 TBKBP1
RP11-856M7.7 MYL5 TMEM255B TLE5 MTND6P19 SLC5A9 CTRC ACSM3 RP11-632K20.8 CAMTA2 TRMT1 CTD-2547E10.5 TP53I13 KANK3 SH2B1 TRBV6-6 TCIRG1 WASH3P SNED1 MTMR9LP MAN2C1 SCNN1D CELA3B AC019185.3 AQP1
RPSAP36 UPK3BL1 PRPF40B KCNK5 HDAC11 SOD3 EGFL8 CYP2D6 CAPN3 UBALD1 TCEA3 RP11-459O16.7 ZACN FLYWCH1 ENTREP2 RP11-848G14.5 SPSB3 FBXW12 CHDH NCKAP5L CPAMD8 FOSL1P1 FAM193B WASH6P TECPR1
SLC29A4 FLT4 SGSH PPP1R12C SERPING1 DNASE1L2 RP11-175B9.2 PLA2G6 AC156455.2 ABCC6 RGS11 OR10G6 LRP5L SLC39A5 PALM3 RP11-170L9.1 TCF3P1 RP11-392E22.9 RP11-454F8.2 NEIL1 ANKS3 OR1L6 RP11-629O1.4 NPIPB3 NPR1

Transcription factor: RBPJL (recombination signal binding protein for immunoglobulin kappa J region like)
